# establishment of endothelial intestinal barrier

Organism: Xenopus tropicalis
Source: Gene Ontology annotations
Aspect: biological process
Evidence codes: IBA biological aspect of ancestor

The establishment of a barrier between endothelial cell layers of the intestine to exert specific and selective control over the passage of water and solutes, thus allowing formation and maintenance of compartments that differ in fluid and solute composition.

Genes annotated directly: involved in, IBA (4):
- tjp1 (tight junction protein 1)
- f11r (F11 receptor)
- tjp3 (tight junction protein 3)
- tjp2 (tight junction protein 2)

Identifier: GO:0090557
Parent terms: is a establishment of endothelial barrier
